Organism: Danio rerio
Source: FishEnrichr library GO Biological Process 2018
Set type: genes annotated to a Gene Ontology biological process

Genes (32):
tbx2b melk desma slc8a1a flt1 vdac2 tmem65 kcnh6a strip2 mcu sgo1 parvb cacna1c isl1a gja3 bnip3lb grk5 myl7 ilk apln apela shox2 foxn4 vegfaa tnnt2a
tafazzin grk3 scn12aa scn5lab plcg1 plekha7a atp2a2a

Gene list: regulation of heart contraction (GO:0008016)
